Organism: Mus musculus
Source: Gene Ontology annotations
Aspect: molecular function
Evidence codes: IBA biological aspect of ancestor; IDA direct assay; IEA electronic annotation; IMP mutant phenotype; ISO sequence orthology

Genes annotated directly (3):
- Slc6a11 (solute carrier family 6 (neurotransmitter transporter, GABA), member 11): enables, IDA PMID:8420981
- Slc6a13 (solute carrier family 6 (neurotransmitter transporter, GABA), member 13): enables, IDA PMID:22896705; IMP (part of liver) PMID:22896705; IDA PMID:30270321; IDA PMID:8420981; 2 more
- Slc6a6 (solute carrier family 6 (neurotransmitter transporter, taurine), member 6): enables, IDA PMID:1465453; IDA PMID:30270321; IMP PMID:37289866; IDA PMID:40789850; 4 more

GO term: taurine:sodium symporter activity
Enables the transfer of a solute or solutes from one side of a membrane to the other according to the reaction: taurine(out) + Na+(out) = taurine(in) + Na+(in).
Identifier: GO:0005369
Parent terms: is a organic acid:sodium symporter activity; is a taurine transmembrane transporter activity
